Organism: Homo sapiens
Source: Gene Ontology annotations
Aspect: biological process
Evidence codes: IBA biological aspect of ancestor; IDA direct assay; IEA electronic annotation; IMP mutant phenotype; ISS sequence or structural similarity; NAS non-traceable author statement

Genes annotated directly (23):
- CCDC57 (coiled-coil domain containing 57): involved in, IDA PMID:32402286; IBA
- PLK4 (polo like kinase 4): involved in, NAS PMID:18207742; IDA PMID:21059844; IMP PMID:21725316; IMP PMID:22020124; 2 more
- CPAP: involved in, IMP PMID:17681131; IMP PMID:22020124; IEA
- CEP192 (centrosomal protein 192): involved in, NAS PMID:18207742
- CNTROB: involved in, IMP PMID:16275750; IMP PMID:21576394; IEA; IBA
- CETN2 (centrin 2): involved in, IMP PMID:12176356; IBA
- CEP135 (centrosomal protein 135): involved in, IMP PMID:17681131; IBA
- CEP63 (centrosomal protein 63): involved in, IMP PMID:26297806; NAS PMID:30858376; ISS; IBA
- KIAA0753 (KIAA0753): involved in, IEA
- CEP44 (centrosomal protein 44): involved in, IDA PMID:32060285; IBA
- CCP110 (centriolar coiled-coil protein 110): involved in, IMP PMID:16244668; IMP PMID:17681131; IEA; IBA
- WDR62 (WD repeat domain 62): involved in, IMP PMID:26297806; IBA
- CETN1 (centrin 1): involved in, IBA
- CEP85 (centrosomal protein 85): involved in, IMP PMID:29712910
- RTTN (rotatin): involved in, IBA
- POC1B (POC1 centriolar protein B): involved in, IDA PMID:32060285
- SASS6 (SAS-6 centriolar assembly protein): involved in, IMP PMID:16244668; IMP PMID:17681131; IMP PMID:22020124; IBA
- CEP72 (centrosomal protein 72): involved in, IMP PMID:26297806; IBA
- CDK2 (cyclin dependent kinase 2): involved in, IMP PMID:26297806
- CDK5RAP2 (CDK5 regulatory subunit associated protein 2): involved in, IMP PMID:26297806; IBA
- CEP295 (centrosomal protein 295): involved in, IDA PMID:32060285
- CEP152 (centrosomal protein 152): involved in, IDA PMID:21059844; NAS PMID:30858376; ISS; IBA; 1 more
- DEUP1 (deuterosome assembly protein 1): involved in, IBA

Shown not to apply (1):
- OFD1: involved in, ISS

Complexes and other annotated entities (3):
- CEP192 (centrosomal protein 192): involved in, NAS PMID:18207742
- CEP63-CEP152, centriole duplication regulatory complex: involved in, NAS PMID:30858376
- CEP152 (centrosomal protein 152): involved in, IDA PMID:21059844; NAS PMID:30858376; ISS; IBA; 1 more

Further genes annotated to more specific terms (3):
C2CD3, POC5, WDR90

GO term: centriole replication
The cell cycle process in which a daughter centriole is formed perpendicular to an existing centriole. An immature centriole contains a ninefold radially symmetric array of single microtubules; mature centrioles consist of a radial array of nine microtubule triplets, doublets, or singlets depending upon the species and cell type. Duplicated centrioles also become the ciliary basal body in cells that form cilia during G0.
Identifier: GO:0007099
Synonyms: centriole duplication
Parent terms: is a cell cycle process; is a centriole assembly; part of centrosome duplication
Child terms with annotated genes: centriole elongation (4)
